mitochondrial transmembrane transport (GO:1990542)
Saccharomyces cerevisiae, YeastEnrichr library GO Biological Process 2018

Set type: genes annotated to a Gene Ontology biological process

Genes (13):
- MGR2 (Mgr2p)
- OXA1 (membrane insertase OXA1)
- RIM2 (Rim2p)
- SDH3 (succinate dehydrogenase cytochrome b subunit SDH3)
- TIM10 (protein transporter TIM10)
- TIM12 (Tim12p)
- TIM13 (protein translocase subunit TIM13)
- TIM18 (Tim18p)
- TIM22 (translocation channel protein TIM22)
- TIM54 (Tim22-complex subunit TIM54)
- TIM8 (protein transporter TIM8)
- TIM9 (protein transporter TIM9)
- TOM70 (protein channel TOM70)
